dorsal/ventral pattern formation (GO:0009953)
Mus musculus, miEAA, GO Annotations indirect mature

microRNAs (109):
mmu-let-7b-5p, mmu-miR-105, mmu-miR-10a-5p, mmu-miR-10b-5p, mmu-miR-1195, mmu-miR-1199-5p, mmu-miR-122-5p, mmu-miR-124-3p, mmu-miR-124-5p, mmu-miR-125b-5p, mmu-miR-1264-3p, mmu-miR-126a-5p, mmu-miR-129-1-3p, mmu-miR-129-2-3p, mmu-miR-143-5p, mmu-miR-146a-3p, mmu-miR-146a-5p, mmu-miR-149-5p, mmu-miR-153-3p, mmu-miR-15a-5p, mmu-miR-17-5p, mmu-miR-181a-5p, mmu-miR-185-5p, mmu-miR-1896, mmu-miR-190a-5p,
mmu-miR-1912-3p, mmu-miR-1955-5p, mmu-miR-19b-3p, mmu-miR-200a-3p, mmu-miR-200c-3p, mmu-miR-203-5p, mmu-miR-206-3p, mmu-miR-210-3p, mmu-miR-24-3p, mmu-miR-26a-5p, mmu-miR-27a-3p, mmu-miR-290a-5p, mmu-miR-291a-3p, mmu-miR-292a-5p, mmu-miR-294-5p, mmu-miR-295-5p, mmu-miR-298-5p, mmu-miR-29b-1-5p, mmu-miR-301b-3p, mmu-miR-3064-5p, mmu-miR-3085-3p, mmu-miR-3089-5p, mmu-miR-3090-3p, mmu-miR-3099-3p, mmu-miR-30e-5p,
mmu-miR-3110-5p, mmu-miR-324-3p, mmu-miR-324-5p, mmu-miR-326-3p, mmu-miR-329-3p, mmu-miR-335-3p, mmu-miR-339-5p, mmu-miR-340-5p, mmu-miR-344d-3p, mmu-miR-344e-3p, mmu-miR-3470b, mmu-miR-34a-5p, mmu-miR-3572-3p, mmu-miR-362-3p, mmu-miR-369-3p, mmu-miR-374b-5p, mmu-miR-3963, mmu-miR-410-3p, mmu-miR-425-5p, mmu-miR-434-3p, mmu-miR-448-3p, mmu-miR-466d-5p, mmu-miR-466f-3p, mmu-miR-466h-5p, mmu-miR-466i-3p,
mmu-miR-466i-5p, mmu-miR-466j, mmu-miR-466k, mmu-miR-466l-5p, mmu-miR-466m-3p, mmu-miR-466m-5p, mmu-miR-466n-5p, mmu-miR-466o-3p, mmu-miR-466q, mmu-miR-503-5p, mmu-miR-504-5p, mmu-miR-511-3p, mmu-miR-5125, mmu-miR-5135, mmu-miR-546, mmu-miR-669a-3-3p, mmu-miR-669a-3p, mmu-miR-669h-3p, mmu-miR-669i, mmu-miR-669j, mmu-miR-669k-3p, mmu-miR-669m-5p, mmu-miR-669o-3p, mmu-miR-675-3p, mmu-miR-680,
mmu-miR-681, mmu-miR-687, mmu-miR-690, mmu-miR-709, mmu-miR-713, mmu-miR-758-3p, mmu-miR-7a-5p, mmu-miR-7b-5p, mmu-miR-9-5p
